Organism: Homo sapiens
Source: ChEA3 tissue library, circulatory
Content: genes co-expressed with the factor in samples of this tissue

Co-expressed genes (300):
ZNF506, ZNF431, AGO3, ZNF445, ZNF562, ZNF37A, ZNF347, OLA1P3, ZNF791, PDE6A, PCDHA4, CCDC30, ODF2L, ZNF154, OPHN1, SCAF11, INO80D, RP11-226E21.4, MTRFR, FAM241A, FGF13, BMS1P1, CCDC125, RP11-153M7.3, CTD-2554C21.2,
KLRD1, KRABD5, SPATA6L, RASEF, POU5F2, C4orf36, GALR1, CDKL5, ACSBG1, GLB1L3, RP11-9J18.1, SHPRH, TAS2R64P, CYB5R4, L2HGDH, HELB, RPAP2, ZC3H11D, ZNF440, BLOC1S6, DDHD1, ATP10B, ZNF529, TMC2, SPDYE16,
KLF8, ZBTB20, MED28, INTS6, EYS, ARID1B, RPS6KA5, APOL4, CFLAR, NPIPB4, C4BPB, LHFPL5, UNC80, SERPINA10, AKR1B15, ZFP14, RGMA, CYB5R5, IGFL4, CATSPER2, SPDYE5, FAM221A, ZNF383, C15orf40, USF3,
TRAPPC3L, GADL1, CLN5, PARP15, AC073333.1, CYSLTR1, ZNF546, MTO1, PHC3, CTD-2311M21.2, BAZ2B, ZBTB44, SREK1, NXNL2, REV3L, ZNF37BP, N4BP2L2, HLA-DQA1, SYT15, ANKLE1, NOPCHAP1, ACSM2A, RP11-308D16.2, TEX9, EPPIN,
AL023806.1, KCNB1, USP49, FAM47E, TIGD1, FTO, ARID2, LRRTM2, STK3, SMAD2, SLC35E3, LINC02898, ZDHHC15, ADCY2, KANSL1L, RP11-124L9.2, UBN2, ATAD2B, DYNAP, GOLGA2P5, SLC27A5, RP11-484L7.2, PFN1P2, NEDD4, CARINH,
ADH4, KPNA5, KYNU, EFCAB13, ZNF675, SLC71A3P, RP11-646I6.3, TAS2R30, FAR2P2, ASPA, STK33, AC008072.1, ZEB2, CCDC122, SLC35A3, ATXN3, GPR155, MUC20, TPH2, MBD5, PRRG4, CNKSR3, CD38, ZNF8, B4GALNT2,
ZNF283, ZNF814, KCNV1, SHISA9, AL136097.1, DLEU1, C2CD3, HTN1, ZNF100, ZNF43, POLR2J3, DELEC1, DMAC2L, MGAT4C, NIBAN3, RP11-455G16.1, TMEM236, NPAP1, ORC4, NFAT5, TSHZ2, TUT4, ZNF774, RP11-453N18.1, CFAP69,
TTC7B, CYP46A1, XKR4, RP11-307A17.2, ZNF280D, ZNF793, SPDYE1, PHIP, AP3B2, ZNF480, MPV17L, WDPCP, TTC34, TMEM45A, ZNF891, GPATCH2L, C12orf76, SAG, SGK3, SYNE2, OPRM1, ACSM2B, NUDT16L2P, SFT2D2, STARD9,
ZNF91, HOOK3, POU2F1, PGBD2, ATXN7, ZNF670-ZNF695, AP002962.1, KCNJ13, XRCC2, ZNF714, NUFIP2, POC1B, ZNF587, MIPOL1, HLA-L, ASB4, ANKRD20A19P, MAGI2, REL, CFL1P1, ADGRG2, PTBP2, HAPSTR1, RP11-33B1.1, ZNF611,
SPATA6, GPR82, NIPBL, DGKH, CCDC66, VNN3P, ALG13, PUS7L, KIR3DX1, ABO, ZBTB37, ZBTB25, IYD, ERVW-1, RP11-386I23.1, CLEC4E, LCLAT1, NEGR1, CD302, PPP5D1P, KMT2C, OR11A1, ZNF107, ZNF680, NHLRC2,
IKZF3, ZNF254, UTS2B, ZNF233, ASB3, QKI, CRLF3, HTRA4, MKLN1, SMG1, RP11-1023L17.1, ADAM32, C5AR2, RP11-203I2.2, ELF2, SSBP2, DPY19L2P2, PTEN, LRRC37BP1, LRCH3, HMBOX1, ABHD12B, SZT2, SOS2, ZNF566,
TEX35, EFCAB5, ATP9B, MYORG, ZNF141, MORC4, AP4S1, SLC1A3, CAPS2, ANKRD36BP2, AC092881.1, ADGRE2, CD180, RP11-749H20.3, PRDM5, CCDC171, TCEANC2, KIAA2012, TRMT9B, ZNF33A, CLMN, ARHGAP15, SEMA6A, HECTD2, PPM1L

Transcription factor: ZNF708 (zinc finger protein 708)
